SEROTONIN
Homo sapiens, DGIdb

Targets (7):
- TSPAN5 (tetraspanin 5): PharmGKB
- TSHR (thyroid stimulating hormone receptor): DTC
- EHMT2 (euchromatic histone lysine methyltransferase 2): DTC
- MAOB (monoamine oxidase B): PharmGKB
- KAT2A (lysine acetyltransferase 2A): DTC
- ERICH3 (glutamate rich 3): PharmGKB
- CYP1A2 (cytochrome P450 family 1 subfamily A member 2): DTC
